Organism: Homo sapiens
Source: Harmonizome dataset TargetScan Predicted Conserved microRNA Targets
Set type: microRNA
Association: target gene-microRNA associations predicted using conserved miRNA seed sequences
Measurement: association by computational motif search

Genes (563):
FAM177A1, MEIS2, RSPO4, USP16, MLLT3, LFNG, SMC6, HOXC6, TWF1, ARHGEF2, EPHA5, TMED4, ATXN2, MGAT3, PIAS1, PLPP3, ESRRG, SRSF7, IGFBP5, SLC37A3, ZBTB7C, C9orf72, MTMR7, B3GNT5, GPR26,
RBMX2, NRBF2, DUSP19, ZNF606, PLXNA2, FRAS1, TDRD9, ITIH5, M6PR, CRACD, DIPK2A, TMOD3, GID8, PLSCR4, PPCS, TMA16, ACADL, SEC61A2, SNX13, SLC7A14, VWA8, UBR2, CXorf66, NTRK2, ZMYND8,
MTMR9, TACR1, ZBTB44, CENPA, XPNPEP3, TMEM183BP, PDE4A, RAB22A, TFAP4, GAD1, NEUROG2, ELOVL4, ZNF654, HOXB3, SOX21, PROX1, ZNRF2, BPNT2, ECE1, RNF169, ZDHHC14, TCF12, PPARG, HOXC9, NFIB,
MTHFD2, NAA20, ENAH, ZKSCAN1, YARS1, TSGA10, TBX4, HAUS3, LOC728392, IP6K3, LHX9, SUMO3, ATP10B, GCLM, TMEM183A, PHOX2B, SASS6, GPR176, AP1S1, EFNB3, SAMD4A, MAPRE2, STRADB, TUT7, CCDC117,
MBTPS2, ENGASE, DNAAF9, FHIP1B, TMEM26, C2orf68, DLG1, NRG2, TGFBR2, CECR2, ELAVL3, JARID2, TPPP, EPC2, XKR6, AP2A2, CPEB3, FGFR2, PDGFRB, NRG3, TNPO3, DVL3, ATL2, CMTM4, ST8SIA3,
ZNF793, SENP5, PPARGC1A, SYDE2, KDM5A, GPBP1L1, EDEM3, ATF2, SUN1, PPP4R3A, SMG1, HYCC1, HSD17B2, TNPO1, EZR, RRM2, RALGAPB, ARHGEF33, MFSD11, RNF144A, DST, BCL2, VPS13D, CELSR3, CNOT4,
MCL1, IRF2BP2, SDHD, CDH11, RBM15B, TRIM71, SAMD5, HDAC3, ROR2, POU2F2, PGRMC2, TOX3, MARCHF3, DBT, LINC01465, PPIP5K1, IL33, ICE2, UNC5B, IPO5, MYO10, DTHD1, PCYT1A, ARX, TAOK1,
ZBTB34, BIRC6, KPNB1, ATG7, SLC44A5, NUDT13, HOXD1, IL13RA1, FBN2, RHBDL3, FOXC1, TNFAIP3, GRIN2B, TMEM178B, CHD5, USP31, MID2, EPHB6, DPF1, STIMATE, HSDL1, MAP3K2, CD276, SP8, C1GALT1,
LRP2, ARCN1, AMBRA1, ADRA1D, VAPB, PCDH19, TM9SF3, TBC1D5, GJC1, MBOAT2, ANKRD13A, HAPSTR1, CCBE1, PDPR, UBOX5, GABBR2, DSC3, TMEM255A, PPM1B, TMEM64, POU3F2, RBFOX1, KLHL14, LASP1, URM1,
CCND1, ATP8B4, MPP1, ABRAXAS2, NIPAL4, PIP4K2B, AMER2, EGFLAM, STXBP5L, XK, SORT1, VCPIP1, RAB14, BCL7A, BDNF, SKI, C21orf91, KCNC4, SOCS7, NASP, ZNF385C, ZNF207, TP73, SMAD2, GCNT2,
BICRAL, OSBPL9, ZNF750, ROBO2, FGF2, CCDC120, SGIP1, NRF1, PPP1R1A, NCAPG, ARIH1, SPRY3, DNMT3B, TMEM151B, MTCH2, GLS, CELF3, FAM76A, A1CF, B3GALNT2, HUWE1, SRGAP2, FBXO42, SLC5A3, NRXN2,
CEMIP2, RIC3, SCN5A, TLK2, TTPA, CRISPLD1, SYNM, SUZ12, ELF4, INTS6, VEGFA, RIN3, MAFF, ECPAS, FBXL15, TET2, FUBP1, POLD3, EHF, WDR36, PPAT, PDIA3, HYOU1, SAMD8, CREBBP,
USP5, EIF4E3, HAND1, RGL1, PI4KB, DCUN1D5, BCL2L2, ARID3A, ACAP2, DLGAP1, SZRD1, CLTC, FAM174B, B3GLCT, EEF2, VPS37B, LRRC38, SERBP1, CEP350, NRP1, CCND2, ARHGAP29, EDEM1, ARHGEF7, ARIH2,
CLLU1, NT5C2, USP8, ENPP1, LURAP1L, LMO7, RAPGEFL1, UBE2Q1, ATXN7L1, EPHA4, OSR1, ADGRG4, SLC4A10, BSDC1, GRIA1, LVRN, SGMS1, SMAD4, SETD7, NUAK1, SIX3, YAF2, NWD1, TCHH, SHISAL1,
CPLX2, GLIS3, PTPN11, DCP1A, KPNA1, SYT11, CAPN2, PPP1R17, TCF4, CUL3, KLHL6, CGN, MAPK1, CADM3, CHL1, ELOA, PI16, RAD51D, PRR11, TLR8, MITF, MAP3K1, SLC28A3, MTUS1, SMOC1,
CUL2, YWHAZ, FFAR4, WNK1, LARP1B, SHROOM4, CLIC6, TBL1X, POLA1, ATAT1, ADAMTS14, GALNT1, FZD5, TOMM40L, NOTCH2, KDM7A, VTI1A, KCNE3, SRSF6, HDAC9, TFB1M, PLPPR5, SNTB1, TGFBR1, ZNF624,
MRPL17, SERP1, NR3C2, EPS15, SANBR, HS2ST1, DDX3X, C2orf69, MEIS1, UBN1, C2CD2, NUP210, FRMD4A, RUNX1, PLCXD3, FKBP4, NUP50, LCORL, LMO4, CDH5, PPP2R5C, ARHGEF26, NRP2, SNX19, CDS1,
ZFYVE1, PCNX1, STX11, VAPA, SRD5A3, SH3TC2, CACNA1C, CPSF6, S1PR3, SGCD, ZNF322, YPEL2, IRF1, PCSK7, MTURN, CCSER1, MARK4, SLC22A3, KLF16, TNRC6B, IL6R, THRB, CAMK2D, HDGF, FAM163A,
PLCG1, AMER1, CNOT6L, ARHGEF12, RNF180, ABTB1, MUC21, PUS10, PHF21A, ZIC4, GFUS, RBSN, TMEM135, STN1, MECP2, ELAVL2, LRP8, TMCC2, AKAP6, SH2B3, SYVN1, ZNRF1, LHX6, RHOBTB1, SLC9A8,
CCDC88A, TSPYL2, RAG1, MGA, CYTH4, ZNF148, CHD2, DCAF10, TGOLN2, E2F2, SCRN1, BAHCC1, MOCS1, DYNC1LI2, EFNB2, LPP, SMAD3, ANKH, EPOP, FKBP5, TRPS1, SNX27, KIF1B, TANC2, BCL11A,
CNNM1, CAPRIN1, BTBD9, FAM227A, HNRNPU, NMT2, SPTB, TTC28, KCMF1, PALM2AKAP2, CHIC1, TMCC3, AGFG2, SGTB, INO80D, ATXN3, TSHZ2, USP13, AGFG1, CRAMP1, SLC11A2, ZYG11B, AMMECR1, SYNPO2, PIGK,
PTPRB, SLC2A13, CLYBL, EPHA7, RIMKLA, IFNAR1, BACE1, ATXN1, ACVR2B, MTX3, AKT3, DTX4, ZFAND5, NHS, PTGR3, MTMR3, USP46, NRXN1, EFNA5, RIMBP2, NFIA, KCNA1, RBBP4, POU2F1, RORA,
FBXL18, ZNF704, INKA2, MFAP3, ANKRD52, CSNK1G1, PHKG2, NCAM1, ZDHHC9, LRRC55, SOCS4, CUX1, CYB561D1

Set: hsa-miR-4446-5p
Link: http://www.targetscan.org/cgi-bin/targetscan/vert_70/targetscan.cgi?mirg=hsa-miR-4446-5p
